Organism: Homo sapiens
Source: Gene Ontology annotations (part 3 of 3)
Aspect: cellular component
Evidence codes: IBA biological aspect of ancestor; IDA direct assay; IEA electronic annotation; NAS non-traceable author statement; TAS traceable author statement

Complexes and other annotated entities, continued:
- non-protein coding lnc-SULF1-3:14: part of, IEA
- non-protein coding lnc-FAM217A-1:5: part of, IEA
- HSALNT0342445: part of, IEA
- non-protein coding lnc-SERTAD2-9:1: part of, IEA
- HSALNT0280570: part of, IEA
- non-protein coding lnc-MAX-2:8: part of, IEA
- non-protein coding lnc-KIAA2013-1:1: part of, IEA
- HSALNT0013334: part of, IEA
- non-protein coding lnc-RTP4-1:4: part of, IEA
- non-protein coding lnc-ATP6V1C2-5:1: part of, IEA
- HSALNT0263134: part of, IEA
- non-protein coding lnc-PLCZ1-2:1: part of, IEA
- non-protein coding lnc-CCNH-6:1: part of, IEA
- HSALNT0133129: part of, IEA
- non-protein coding lnc-PRDM6-1:1: part of, IEA
- non-protein coding lnc-KDM4C-5:9: part of, IEA
- Metazoan signal recognition particle RNA: part of, IEA
- SRP RNA from Homo sapiens (PDB 3KTV, chain C): part of, IEA
- non-protein coding lnc-ITPR3-8:1: part of, IEA
- non-protein coding lnc-ATP13A4-7:1: part of, IEA
- HSALNT0032507: part of, IEA
- non-protein coding lnc-TRAIP-1:1: part of, IEA
- HSALNT0242288: part of, IEA
- HSALNT0243543: part of, IEA
- HSALNT0203317: part of, IEA
- HSALNT0376820: part of, IEA
- non-protein coding lnc-TRPC3-3:1: part of, IEA
- HSALNT0270811: part of, IEA
- non-protein coding lnc-SUSD1-4:1: part of, IEA
- non-protein coding lnc-YWHAB-1:2: part of, IEA
- HSALNT0304456: part of, IEA
- HSALNT0290209: part of, IEA
- non-protein coding lnc-PCDH20-19:1: part of, IEA
- HSALNT0051515: part of, IEA
- non-protein coding lnc-SLC25A10-1:1: part of, IEA
- HSALNT0283120: part of, IEA
- non-protein coding lnc-DAB2IP-2:1: part of, IEA
- HSALNT0365164: part of, IEA
- HSALNT0121526: part of, IEA
- HSALNT0126801: part of, IEA
- non-protein coding lnc-FOXC1-7:1: part of, IEA
- non-protein coding lnc-XRCC2-7:1: part of, IEA
- non-protein coding lnc-MSANTD3-3:1: part of, IEA
- HSALNT0046485: part of, IEA
- non-protein coding lnc-SLC22A6-1:1: part of, IEA
- non-protein coding lnc-TDRD15-10:1: part of, IEA
- HSALNT0094675: part of, IEA
- non-protein coding lnc-AMPD1-1:1: part of, IEA
- HSALNT0355251: part of, IEA
- HSALNT0255692: part of, IEA
- HSALNT0017288: part of, IEA
- non-protein coding lnc-PIGN-8:1: part of, IEA
- non-protein coding lnc-ROBO2-7:1: part of, IEA
- non-protein coding lnc-RPS20-2:1: part of, IEA
- LHRI_LNC32.2: part of, IEA
- HSALNT0156738: part of, IEA
- HSALNT0361541: part of, IEA
- non-protein coding lnc-SLC38A11-3:1: part of, IEA
- non-protein coding lnc-LYZL2-3:1: part of, IEA
- non-protein coding lnc-NT5M-6:1: part of, IEA
- non-protein coding lnc-CSMD1-11:1: part of, IEA
- HSALNT0031304: part of, IEA
- non-protein coding lnc-MFSD13A-4:1: part of, IEA
- HSALNT0169554: part of, IEA
- non-protein coding lnc-ACAD9-3:1: part of, IEA
- non-protein coding lnc-FAM174A-5:1: part of, IEA
- PREDICTED lncRNA (TCONS_00139074): part of, IEA
- non-protein coding lnc-SPINK4-4:6: part of, IEA
- non-protein coding lnc-S100A6-1:1: part of, IEA
- HSALNT0071778: part of, IEA
- non-protein coding lnc-CDK8-3:1: part of, IEA
- non-protein coding lnc-STAT5B-2:1: part of, IEA
- non-protein coding lnc-TRUB2-6:4: part of, IEA
- HSALNT0200505: part of, IEA
- SRP RNA (124-mer) from Homo sapiens (PDB 4P3E, chain A): part of, IEA
- non-protein coding lnc-TOMM34-2:1: part of, IEA
- HSALNT0048506: part of, IEA
- HSALNT0003763: part of, IEA
- non-protein coding lnc-STYX-7:1: part of, IEA
- non-protein coding lnc-SLC51A-11:1: part of, IEA
- non-protein coding lnc-SAP30L-3:1: part of, IEA
- non-protein coding lnc-ADGRG2-2:1: part of, IEA
- non-protein coding lnc-MLXIP-12:9: part of, IEA
- HSALNT0126802: part of, IEA
- non-protein coding lnc-ZBTB45-2:4: part of, IEA
- non-protein coding lnc-JADE2-3:1: part of, IEA
- non-protein coding lnc-SLC25A29-2:1: part of, IEA
- HSALNT0097763: part of, IEA
- non-protein coding lnc-TRIM56-1:1: part of, IEA
- non-protein coding lnc-ZSCAN10-3:27: part of, IEA
- non-protein coding lnc-TMEM139-3:1: part of, IEA
- novel transcript, antisense MYO1D: part of, IEA
- non-protein coding lnc-MPDZ-8:1: part of, IEA
- EOGT divergent transcript (EOGT-DT): part of, IEA
- non-protein coding lnc-TMEM181-3:1: part of, IEA
- HSALNT0376837: part of, IEA
- PREDICTED lncRNA (TCONS_00050494): part of, IEA
- HSALNT0246530: part of, IEA
- HSALNT0399556: part of, IEA
- non-protein coding lnc-NAA15-3:1: part of, IEA
- non-protein coding lnc-ANXA4-5:1: part of, IEA
- non-protein coding lnc-MRPL3-2:11: part of, IEA
- HSALNT0013330: part of, IEA
- HSALNT0295326: part of, IEA
- HSALNT0198803: part of, IEA
- HSALNT0294911: part of, IEA
- HSALNT0310062: part of, IEA
- non-protein coding lnc-SLC1A4-4:1: part of, IEA
- HSALNT0268645: part of, IEA
- non-protein coding lnc-SCARF1-2:1: part of, IEA
- HSALNT0205815: part of, IEA
- non-protein coding lnc-KAT6A-3:1: part of, IEA
- non-protein coding lnc-ZNF286A-12:1: part of, IEA
- HSALNT0100612: part of, IEA
- Metazoan signal recognition particle RNA (ENSG00000278781.1): part of, IEA
- non-protein coding lnc-LRRC37A3-3:3: part of, IEA
- non-protein coding lnc-SIX2-9:1: part of, IEA
- non-protein coding lnc-DEPTOR-2:1: part of, IEA
- non-protein coding lnc-NOCT-13:2: part of, IEA
- non-protein coding lnc-TMEM139-2:1: part of, IEA
- HSALNT0268028: part of, IEA
- non-protein coding lnc-PRAG1-9:1: part of, IEA
- SNAP25 antisense RNA 1: part of, IEA
- non-protein coding lnc-ACLY-2:1: part of, IEA
- non-protein coding lnc-TGFB1-2:1: part of, IEA
- non-protein coding lnc-PEPD-5:1: part of, IEA
- non-protein coding lnc-C11orf58-3:1: part of, IEA
- non-protein coding lnc-BBS4-2:1: part of, IEA
- non-protein coding lnc-MEX3C-3:1: part of, IEA
- HSALNT0243110: part of, IEA
- HSALNT0047868: part of, IEA
- non-protein coding lnc-CPHXL-2:1: part of, IEA
- HSALNT0291079: part of, IEA
- non-protein coding lnc-KAT5-1:1: part of, IEA
- HSALNT0310064: part of, IEA
- non-protein coding lnc-LIAS-4:1: part of, IEA
- non-protein coding lnc-WDCP-1:1: part of, IEA
- non-protein coding lnc-KCNE1B-9:1: part of, IEA
- non-protein coding lnc-FAM217A-1:6: part of, IEA
- non-protein coding lnc-NUP155-2:1: part of, IEA
- non-protein coding lnc-FMOD-2:4: part of, IEA
- non-protein coding lnc-INTS6-5:1: part of, IEA
- non-protein coding lnc-WDYHV1-1:2: part of, IEA
- HSALNT0052778: part of, IEA
- non-protein coding lnc-ISM2-2:1: part of, IEA
- non-protein coding lnc-CRLF3-5:2: part of, IEA
- HSALNT0175542: part of, IEA
- HSALNT0112870: part of, IEA
- HSALNT0013051: part of, IEA
- non-protein coding lnc-SLC10A3-2:1: part of, IEA
- non-protein coding lnc-PDE6D-5:1: part of, IEA
- non-protein coding lnc-HOGA1-1:1: part of, IEA
- non-protein coding lnc-RSPH14-3:1: part of, IEA
- non-protein coding lnc-MCL1-1:1: part of, IEA
- non-protein coding lnc-GSG1-1:1: part of, IEA
- non-protein coding lnc-CREB5-5:1: part of, IEA
- non-protein coding lnc-TEX51-2:5: part of, IEA
- non-protein coding lnc-DTWD2-9:1: part of, IEA
- non-protein coding lnc-ATP6V1C1-8:1: part of, IEA
- non-protein coding lnc-ASPG-4:1: part of, IEA
- non-protein coding lnc-RDH11-5:1: part of, IEA
- HSALNT0126186: part of, IEA
- HSALNT0035752: part of, IEA
- HSALNT0099569: part of, IEA
- non-protein coding lnc-DHRS1-1:1: part of, IEA
- HSALNT0226866: part of, IEA
- HSALNT0408077: part of, IEA
- HSALNT0155545: part of, IEA
- HSALNT0080492: part of, IEA
- non-protein coding lnc-GNLY-3:1: part of, IEA
- HSALNT0263152: part of, IEA
- non-protein coding lnc-SS18-4:1: part of, IEA
- non-protein coding lnc-MCL1-2:2: part of, IEA
- non-protein coding lnc-GOLGA8Q-2:1: part of, IEA
- long non-coding RNA NONHSAT168677.1: part of, IEA
- HSALNT0287368: part of, IEA
- HSALNT0067376: part of, IEA
- HSALNT0408076: part of, IEA
- non-protein coding lnc-METTL16-10:1: part of, IEA
- non-protein coding lnc-SLC9A8-2:1: part of, IEA
- LHRI_LNC2063.1: part of, IEA
- HSALNT0139356: part of, IEA
- non-protein coding lnc-METTL22-4:1: part of, IEA
- non-protein coding lnc-RBBP6-1:5: part of, IEA
- non-protein coding lnc-KDM4C-5:10: part of, IEA
- HSALNT0032898: part of, IEA
- non-protein coding lnc-SUSD1-5:1: part of, IEA
- non-protein coding lnc-LTA4H-4:1: part of, IEA
- HSALNT0295327: part of, IEA
- HSALNT0015056: part of, IEA
- non-protein coding lnc-SOX17-2:1: part of, IEA
- non-protein coding lnc-RHOB-12:1: part of, IEA
- HSALNT0044842: part of, IEA
- non-protein coding lnc-EXOC8-1:1: part of, IEA
- non-protein coding lnc-TYW1B-4:1: part of, IEA
- non-protein coding lnc-ZNF683-5:1: part of, IEA
- non-protein coding lnc-DNAJC19-7:1: part of, IEA
- non-protein coding lnc-TRIM45-1:4: part of, IEA
- non-protein coding lnc-TMA7-2:1: part of, IEA
- non-protein coding lnc-RSPH10B-1:1: part of, IEA
- non-protein coding lnc-ELOVL1-1:6: part of, IEA
- HSALNT0265203: part of, IEA
- HSALNT0114976: part of, IEA
- HSALNT0019872: part of, IEA
- non-protein coding lnc-SPDEF-1:1: part of, IEA
- non-protein coding lnc-ZIC3-1:1: part of, IEA
- HSALNT0035051: part of, IEA
- HSALNT0274326: part of, IEA
- non-protein coding lnc-SCRIB-1:2: part of, IEA
- HSALNT0267718: part of, IEA
- non-protein coding lnc-NEK2-3:1: part of, IEA
- HSALNT0344573: part of, IEA
- HSALNT0342453: part of, IEA
- HSALNT0019538: part of, IEA
- non-protein coding lnc-CALR3-5:1: part of, IEA
- non-protein coding lnc-ZCCHC9-1:1: part of, IEA
- HSALNT0114974: part of, IEA
- HSALNT0161096: part of, IEA
- non-protein coding lnc-PTPRM-2:1: part of, IEA
- non-protein coding lnc-C1orf87-4:1: part of, IEA
- non-protein coding lnc-ACVR1-3:1: part of, IEA
- non-protein coding lnc-CNTNAP2-1:1: part of, IEA
- non-protein coding lnc-GPR27-7:1: part of, IEA
- non-protein coding lnc-TP53BP1-3:1: part of, IEA
- non-protein coding lnc-KIAA0930-1:5: part of, IEA
- HSALNT0278924: part of, IEA
- non-protein coding lnc-ACTR10-3:1: part of, IEA
- non-protein coding lnc-ZNF366-6:4: part of, IEA
- non-protein coding lnc-OXT-2:1: part of, IEA
- non-protein coding lnc-TBC1D2B-5:1: part of, IEA
- HSALNT0231901: part of, IEA
- HSALNT0346372: part of, IEA
- non-protein coding lnc-HOOK3-2:1: part of, IEA
- HSALNT0408071: part of, IEA
- non-protein coding lnc-C22orf42-3:1: part of, IEA
- HSALNT0147372: part of, IEA
- HSALNT0134237: part of, IEA
- HSALNT0050364: part of, IEA
- non-protein coding lnc-ZMYM5-2:1: part of, IEA
- HSALNT0216827: part of, IEA
- HSALNT0231553: part of, IEA
- HSALNT0351636: part of, IEA
- non-protein coding lnc-NFYC-1:1: part of, IEA
- non-protein coding lnc-FRMD4B-3:1: part of, IEA
- HSALNT0147374: part of, IEA
- HSALNT0162876: part of, IEA
- HSALNT0367004: part of, IEA
- HSALNT0354456: part of, IEA
- non-protein coding lnc-NR1I2-5:1: part of, IEA
- non-protein coding lnc-TRIM45-1:5: part of, IEA
- non-protein coding lnc-S100A16-2:1: part of, IEA
- HSALNT0354348: part of, IEA
- HSALNT0354349: part of, IEA
- non-protein coding lnc-POTEB2-9:1: part of, IEA
- novel transcript, antisense to EFCC1: part of, IEA
- non-protein coding lnc-ARF6-1:2: part of, IEA
- LHRI_LNC516.1: part of, IEA
- non-protein coding lnc-KIAA1755-14:1: part of, IEA
- HSALNT0286060: part of, IEA
- HSALNT0210605: part of, IEA
- HSALNT0178386: part of, IEA
- HSALNT0015844: part of, IEA
- non-protein coding lnc-RARRES2-6:1: part of, IEA
- non-protein coding lnc-TMEM212-5:2: part of, IEA
- HSALNT0045958: part of, IEA
- non-protein coding lnc-ZNF717-8:1: part of, IEA
- novel transcript, antisense to MASP1 (ENSG00000291558.1): part of, IEA
- non-protein coding lnc-HEXB-3:1: part of, IEA
- non-protein coding lnc-HBEGF-2:11: part of, IEA
- HSALNT0388296: part of, IEA
- HSALNT0036052: part of, IEA
- non-protein coding lnc-RALGDS-2:3: part of, IEA
- HSALNT0332044: part of, IEA
- HSALNT0072451: part of, IEA
- non-protein coding lnc-F9-5:1: part of, IEA
- HSALNT0317341: part of, IEA
- non-protein coding lnc-ATP6V1E2-6:1: part of, IEA
- HSALNT0242866: part of, IEA
- non-protein coding lnc-URAD-1:1: part of, IEA
- non-protein coding lnc-BMPER-6:1: part of, IEA
- non-protein coding lnc-NTAN1-5:1: part of, IEA
- HSALNT0145542: part of, IEA
- HSALNT0380545: part of, IEA
- non-protein coding lnc-CCDC84-1:1: part of, IEA
- non-protein coding lnc-ATP6V1C2-5:2: part of, IEA
- non-protein coding lnc-SPRTN-1:1: part of, IEA
- HSALNT0035053: part of, IEA
- non-protein coding lnc-GUF1-8:1: part of, IEA
- HSALNT0059421: part of, IEA
- non-protein coding lnc-VPS41-5:1: part of, IEA
- non-protein coding lnc-ZNF224-1:1: part of, IEA
- non-protein coding lnc-CCL4-1:1: part of, IEA
- non-protein coding lnc-RTP4-1:1: part of, IEA
- HSALNT0038544: part of, IEA
- non-protein coding lnc-SETD6-10:1: part of, IEA
- PREDICTED lncRNA (TCONS_00238603): part of, IEA
- HSALNT0124211: part of, IEA
- HSALNT0407070: part of, IEA
- non-protein coding lnc-NDUFAF4-1:1: part of, IEA
- HSALNT0225682: part of, IEA
- HSALNT0109717: part of, IEA
- non-protein coding lnc-GOLGB1-2:1: part of, IEA
- HSALNT0264234: part of, IEA
- HSALNT0391747: part of, IEA
- HSALNT0126185: part of, IEA
- non-protein coding lnc-AARD-6:1: part of, IEA
- HSALNT0378668: part of, IEA
- HSALNT0129867: part of, IEA
- non-protein coding lnc-MRPL40-5:1: part of, IEA
- HSALNT0090991: part of, IEA
- HSALNT0254269: part of, IEA
- HSALNT0337204: part of, IEA
- BHLHE40 antisense RNA 1 (BHLHE40-AS1): part of, IEA
- non-protein coding lnc-OR2J1-14:1: part of, IEA
- non-protein coding lnc-SIRPA-5:1: part of, IEA
- non-protein coding lnc-NUTM1-5:6: part of, IEA
- HSALNT0148513: part of, IEA
- non-protein coding lnc-SPINK2-2:1: part of, IEA
- HSALNT0159042: part of, IEA
- non-protein coding lnc-GGPS1-11:1: part of, IEA
- non-protein coding lnc-ULK4-14:1: part of, IEA
- non-protein coding lnc-TUBA1C-1:14: part of, IEA
- non-protein coding lnc-RNASE2-2:1: part of, IEA
- non-protein coding lnc-CASK-3:1: part of, IEA
- non-protein coding lnc-SLC46A3-7:1: part of, IEA
- HSALNT0198280: part of, IEA
- PREDICTED lncRNA (TCONS_00251182): part of, IEA
- HSALNT0251272: part of, IEA
- non-protein coding lnc-NDUFAF3-3:1: part of, IEA
- HSALNT0137806: part of, IEA
- PREDICTED lncRNA (TCONS_00100428): part of, IEA
- non-protein coding lnc-RALGAPA2-9:1: part of, IEA
- non-protein coding lnc-GOLGA6L6-7:1: part of, IEA
- non-protein coding lnc-BAG3-5:1: part of, IEA
- non-protein coding lnc-HAO1-4:1: part of, IEA
- non-protein coding lnc-IGLL1-6:1: part of, IEA
- non-protein coding lnc-TANK-6:1: part of, IEA
- non-protein coding lnc-IL5RA-13:1: part of, IEA
- HSALNT0098872: part of, IEA
- non-protein coding lnc-SPATA31A7-12:1: part of, IEA
- HSALNT0090127: part of, IEA
- non-protein coding lnc-ARV1-2:1: part of, IEA
- HSALNT0394305: part of, IEA
- LHRI_LNC32.3: part of, IEA
- non-protein coding lnc-CFH-4:4: part of, IEA
- non-protein coding lnc-DALRD3-1:9: part of, IEA
- non-protein coding lnc-PCDHGC4-1:1: part of, IEA
- HSALNT0003187: part of, IEA
- non-protein coding lnc-RPS17-3:2: part of, IEA
- HSALNT0371033: part of, IEA
- HSALNT0147375: part of, IEA
- non-protein coding lnc-ATXN3-2:1: part of, IEA
- HSALNT0129868: part of, IEA
- HSALNT0250597: part of, IEA
- HSALNT0018607: part of, IEA
- non-protein coding lnc-ALG2-5:1: part of, IEA
- non-protein coding lnc-LGALS2-3:1: part of, IEA
- non-protein coding lnc-IL17A-3:1: part of, IEA
- HSALNT0236029: part of, IEA
- non-protein coding lnc-ARHGAP28-8:1: part of, IEA
- HSALNT0050363: part of, IEA
- HSALNT0396528: part of, IEA
- non-protein coding lnc-GBE1-10:1: part of, IEA
- HSALNT0376838: part of, IEA
- HSALNT0357068: part of, IEA
- non-protein coding lnc-GALE-3:1: part of, IEA
- HSALNT0013332: part of, IEA
- HSALNT0264972: part of, IEA
- non-protein coding lnc-RNF175-1:1: part of, IEA
- HSALNT0138386: part of, IEA
- HSALNT0310061: part of, IEA
- LHRI_LNC2063.12: part of, IEA
- non-protein coding lnc-HOXB13-1:1: part of, IEA
- non-protein coding lnc-BTF3L4-4:1: part of, IEA
- non-protein coding lnc-FAM217A-1:4: part of, IEA
- HSALNT0371034: part of, IEA
- non-protein coding lnc-CPB2-2:1: part of, IEA
- HSALNT0179771: part of, IEA
- HSALNT0277073: part of, IEA
- HSALNT0017442: part of, IEA
- non-protein coding lnc-PLXNC1-2:1: part of, IEA
- non-protein coding lnc-NFE2-1:1: part of, IEA
- HSALNT0226148: part of, IEA
- non-protein coding lnc-ZFP64-8:1: part of, IEA
- HSALNT0376829: part of, IEA
- ZNF205 antisense RNA 1, transcript variant 2 (ZNF205-AS1): part of, IEA
- HSALNT0059154: part of, IEA
- HSALNT0379598: part of, IEA
- non-protein coding lnc-RAP1GAP2-5:3: part of, IEA
- HSALNT0037853: part of, IEA
- non-protein coding lnc-MBOAT1-11:1: part of, IEA
- HSALNT0034994: part of, IEA
- non-protein coding lnc-PGR-6:1: part of, IEA
- HSALNT0250595: part of, IEA
- non-protein coding lnc-RBP1-4:1: part of, IEA
- HSALNT0081854: part of, IEA
- non-protein coding lnc-PLEKHM1-5:1: part of, IEA
- HSALNT0395646: part of, IEA
- HSALNT0278059: part of, IEA
- non-protein coding lnc-ASS1-1:1: part of, IEA
- HSALNT0303034: part of, IEA
- non-protein coding lnc-NOL4L-2:1: part of, IEA
- HSALNT0408070: part of, IEA
- HSALNT0050360: part of, IEA
- HSALNT0010651: part of, IEA
- non-protein coding lnc-YEATS4-2:1: part of, IEA
- non-protein coding lnc-BASP1-15:1: part of, IEA
- non-protein coding lnc-PNRC1-1:1: part of, IEA
- HSALNT0374716: part of, IEA
- HSALNT0130360: part of, IEA
- LHRI_LNC2064.1: part of, IEA
- HSALNT0035900: part of, IEA
- HSALNT0379597: part of, IEA
- non-protein coding lnc-RNF169-1:1: part of, IEA
- HSALNT0062459: part of, IEA
- non-protein coding lnc-SPINK4-4:5: part of, IEA
- HSALNT0342450: part of, IEA
- non-protein coding lnc-ZSCAN10-3:46: part of, IEA
- non-protein coding lnc-RPS20-1:1: part of, IEA
- non-protein coding lnc-TGM2-1:1: part of, IEA
- non-protein coding lnc-XRCC2-12:2: part of, IEA
- HSALNT0335111: part of, IEA
- HSALNT0142666: part of, IEA
- non-protein coding lnc-RTN4IP1-4:1: part of, IEA
- non-protein coding lnc-ANAPC7-1:1: part of, IEA
- HSALNT0266737: part of, IEA
- non-protein coding lnc-CSPG5-1:1: part of, IEA
- Metazoan signal recognition particle RNA (ENSG00000275420.1): part of, IEA
- HSALNT0251920: part of, IEA
- HSALNT0229222: part of, IEA
- non-protein coding lnc-EHBP1-3:1: part of, IEA
- DDX25 antisense RNA 1 (DDX25-AS1): part of, IEA
- HSALNT0264096: part of, IEA
- non-protein coding lnc-ATP6AP1L-7:1: part of, IEA
- HSALNT0264236: part of, IEA
- non-protein coding lnc-CALM2-11:1: part of, IEA
- HSALNT0103415: part of, IEA
- ZNF205 antisense RNA 1 (ZNF205-AS1): part of, IEA
- non-protein coding lnc-MYOM1-7:1: part of, IEA
- HSALNT0205817: part of, IEA
- HSALNT0350708: part of, IEA
- non-protein coding lnc-MAP4K5-4:1: part of, IEA
- non-protein coding lnc-ANKRD30A-5:4: part of, IEA
- non-protein coding lnc-APBA2-8:1: part of, IEA
- HSALNT0258055: part of, IEA
- HSALNT0287549: part of, IEA
- non-protein coding lnc-ANAPC11-7:3: part of, IEA
- HSALNT0018855: part of, IEA
- non-protein coding lnc-HTR1E-3:1: part of, IEA
- non-protein coding lnc-IRF5-1:1: part of, IEA
- HSALNT0025072: part of, IEA
- non-protein coding lnc-ZSCAN2-5:11: part of, IEA
- HSALNT0224460: part of, IEA
- HSALNT0282561: part of, IEA
- non-protein coding lnc-GOLGA8J-2:4: part of, IEA
- non-protein coding lnc-COX4I1-5:1: part of, IEA
- non-protein coding lnc-GSK3B-1:1: part of, IEA
- non-protein coding lnc-KCNMA1-6:1: part of, IEA
- non-protein coding lnc-KLHL1-8:1: part of, IEA
- non-protein coding lnc-VSX2-3:1: part of, IEA
- HSALNT0003661: part of, IEA
- non-protein coding lnc-UBE2K-2:14: part of, IEA
- non-protein coding lnc-SHISA6-2:1: part of, IEA
- long non-coding RNA NONHSAT053402.2: part of, IEA
- non-protein coding lnc-SOCS2-1:3: part of, IEA
- non-protein coding lnc-ZBTB20-7:1: part of, IEA
- HSALNT0376822: part of, IEA
- HSALNT0387964: part of, IEA
- non-protein coding lnc-PDE3B-6:1: part of, IEA
- non-protein coding lnc-FUT9-3:1: part of, IEA
- non-protein coding lnc-NXPH2-3:5: part of, IEA
- non-protein coding lnc-SH2D6-6:1: part of, IEA
- HSALNT0046484: part of, IEA
- HSALNT0155553: part of, IEA
- non-protein coding lnc-RNF222-4:1: part of, IEA
- non-protein coding lnc-AK5-3:1: part of, IEA
- HSALNT0385671: part of, IEA
- HSALNT0260365: part of, IEA
- non-protein coding lnc-GRAMD4-2:7: part of, IEA
- HSALNT0188939: part of, IEA
- non-protein coding lnc-ARHGAP5-4:1: part of, IEA
- non-protein coding lnc-TRIM45-1:6: part of, IEA
- non-protein coding lnc-VANGL1-2:1: part of, IEA
- HSALNT0162877: part of, IEA
- HSALNT0093718: part of, IEA
- HSALNT0360880: part of, IEA
- HSALNT0255792: part of, IEA
- HSALNT0191107: part of, IEA
- HSALNT0176456: part of, IEA
- FTX transcript, XIST regulator: part of, IEA
- non-protein coding lnc-MRPS5-5:1: part of, IEA
- ZNF213 antisense RNA 1 (head to head): part of, IEA
- HSALNT0310074: part of, IEA
- non-protein coding lnc-ACAP2-2:1: part of, IEA
- HSALNT0036051: part of, IEA
- long non-coding RNA NONHSAT117559.2: part of, IEA
- HSALNT0398979: part of, IEA
- HSALNT0256325: part of, IEA
- non-protein coding lnc-HSD17B7-4:1: part of, IEA
- non-protein coding lnc-HSD17B13-2:1: part of, IEA
- non-protein coding lnc-CHRFAM7A-3:1: part of, IEA
- non-protein coding lnc-CABLES1-2:1: part of, IEA
- non-protein coding lnc-JARID2-3:1: part of, IEA
- non-protein coding lnc-KCTD16-2:1: part of, IEA
- HSALNT0407538: part of, IEA
- HSALNT0399121: part of, IEA
- non-protein coding lnc-PSMD12-1:1: part of, IEA
- HSALNT0198553: part of, IEA
- non-protein coding lnc-FARP1-7:1: part of, IEA
- non-protein coding lnc-ZNF366-9:1: part of, IEA
- HSALNT0013331: part of, IEA
- HSALNT0114975: part of, IEA
- HSALNT0065934: part of, IEA
- HSALNT0351099: part of, IEA
- non-protein coding lnc-CHEK2-1:1: part of, IEA
- HSALNT0331649: part of, IEA
- non-protein coding lnc-SLC16A2-1:1: part of, IEA
- non-protein coding lnc-PAG1-6:1: part of, IEA
- HSALNT0272982: part of, IEA
- HSALNT0379599: part of, IEA
- HSALNT0013333: part of, IEA
- non-protein coding lnc-JUP-2:1: part of, IEA
- non-protein coding lnc-SLC35G5-1:1: part of, IEA
- HSALNT0275626: part of, IEA
- long intergenic non-protein coding RNA 2925: part of, IEA
- non-protein coding lnc-KBTBD4-2:1: part of, IEA
- non-protein coding lnc-RHOBTB2-3:1: part of, IEA
- non-protein coding lnc-KCTD20-3:1: part of, IEA
- non-protein coding lnc-CA14-3:1: part of, IEA
- non-protein coding lnc-NEDD4-1:1: part of, IEA
- HSALNT0054322: part of, IEA
- HSALNT0376825: part of, IEA
- novel transcript, antisense to P2RX7: part of, IEA
- non-protein coding lnc-LDLR-2:1: part of, IEA
- non-protein coding lnc-ARL13A-1:1: part of, IEA
- non-protein coding lnc-NEMF-2:1: part of, IEA
- signal recognition particle RNA: part of, IEA
- non-protein coding lnc-PHLDA1-3:1: part of, IEA
- HSALNT0058900: part of, IEA
- non-protein coding lnc-WBP4-3:1: part of, IEA
- HSALNT0155646: part of, IEA
- non-protein coding lnc-UGT8-6:1: part of, IEA
- HSALNT0126803: part of, IEA
- HSALNT0286798: part of, IEA
- non-protein coding lnc-GOLGA6L4-3:1: part of, IEA
- non-protein coding lnc-PDYN-1:12: part of, IEA
- HSALNT0264239: part of, IEA
- non-protein coding lnc-FAM208B-6:1: part of, IEA
- HSALNT0113440: part of, IEA
- HSALNT0243143: part of, IEA
- HSALNT0390808: part of, IEA
- non-protein coding lnc-USP8-4:1: part of, IEA
- SNAP25 antisense RNA 1 (SNAP25-AS1): part of, IEA
- non-protein coding lnc-FMOD-2:3: part of, IEA
- non-protein coding lnc-MOGAT2-2:1: part of, IEA
- HSALNT0382713: part of, IEA
- non-protein coding lnc-PKIB-1:1: part of, IEA

GO term: signal recognition particle, endoplasmic reticulum targeting
A ribonucleoprotein particle of 325 kDa composed of a 7S (300 nucleotide) RNA molecule and a complex of six different polypeptides. This binds both to the N-terminal signal peptide for proteins destined for the endoplasmic reticulum as they emerge from the large ribosomal subunit and also to the ribosome. This binding arrests further translation thereby preventing the proteins from being released into the cytosol. The SRP-ribosome complex then diffuses to the endoplasmic reticulum where it is bound to the signal recognition particle receptor, which allows resumption of protein synthesis and facilitates the passage of the growing polypeptide chain through the translocon. Through a process involving GTP hydrolysis, the SRP-SRP receptor complex dissociates and SRP returns to the cytosol. Of the six polypeptides of SRP the 54 kDa subunit (SRP54) is the central player. It contains an N-terminal GTPase domain and a C-terminal domain that binds directly to the signal peptide and the SRP RNA. Examples of this component are found in Mus musculus, Saccharomyces cerevisiae and Arabidopsis thaliana.
Identifier: GO:0005786
Synonyms: signal sequence receptor complex; SRP
Parent terms: is a signal recognition particle
